# chromosome

Organism: Dictyostelium discoideum
Source: Gene Ontology annotations
Aspect: cellular component
Evidence codes: IBA biological aspect of ancestor; IDA direct assay; IEA electronic annotation; ISS sequence or structural similarity

A structure composed of a very long molecule of DNA and associated proteins (e.g. histones) that carries hereditary information.

Genes annotated directly (4):
- DDB_G0288227 (histone-lysine N-methyltransferase): is active in, IBA | located in, IEA
- mlh1 (MutL DNA mismatch repair protein): colocalizes with, ISS
- pcna (proliferating cell nuclear antigen): colocalizes with, IDA PMID:18367554
- top2 (DNA topoisomerase II): is active in, IBA | located in, ISS

Genes annotated directly: located in, IEA (46):
- H3b (histone H3)
- DDB_G0281521 (AAA ATPase domain-containing protein)
- H2AZ (histone H2A)
- DDB_G0293984 (condensin-2 complex subunit D3)
- DDB_G0278367 (hypothetical protein)
- H3a (histone H3)
- smc3 (structural maintenance of chromosome protein)
- H2AX (histone H2A)
- DDB_G0287139 (hypothetical protein)
- DDB_G0268092 (hypothetical protein)
- ssrp1 (FACT complex subunit SSRP1)
- DDB_G0277033 (SWIRM domain-containing protein)
- ubc9 (hypothetical protein)
- DDB_G0268762 (hypothetical protein)
- smc5 (AAA ATPase domain-containing protein)
- smc2 (structural maintenance of chromosome protein)
- DDB_G0274399 (DNA2/NAM7 helicase family protein)
- DDB_G0288747 (myb domain-containing protein)
- H1 (calmodulin-binding protein)
- mre11 (3'-5' exonuclease)
- adprt1A (NAD+ ADP-ribosyltransferase)
- DDB_G0272690 (hypothetical protein)
- spt16 (FACT complex subunit SPT16)
- smc6 (AAA ATPase domain-containing protein)
- H4b (histone H4)
- suvA (SET domain-containing protein)
- DDB_G0285243 (hypothetical protein)
- H2Bv3 (histone H2B domain-containing protein)
- DDB_G0278761 (NF-X1-type zinc finger-containing protein)
- nhp6 (HMG1/2 box-containing protein)
- DDB_G0292066 (hypothetical protein)
- DDB_G0285853 (DNA polymerase alpha primase subunit)
- DDB_G0281991 (hypothetical protein)
- rfc3 (replication factor C subunit)
- DDB_G0279223 (OB fold-containing protein, nucleic acid binding)
- DDB_G0268132 (SET domain-containing protein)
- H2Av3 (histone H2A domain-containing protein)
- smc4 (structural maintenance of chromosome protein)
- DDB_G0279329 (hypothetical protein)
- spt6 (SH2 domain-containing protein)
- H3c (histone H3)
- set1 (SET domain-containing protein)
- top1 (DNA topoisomerase I)
- DDB_G0283681 (STAG domain-containing protein)
- smc1 (structural maintenance of chromosome protein)
- H4a (histone H4)

Genes annotated directly: is active in, IBA (6):
- DDB_G0272384 (ATP-dependent DNA helicase RecQ family protein)
- DDB_G0279111 (AAA ATPase domain-containing protein)
- wrn (ATP-dependent DNA helicase RecQ family protein)
- DDB_G0279321 (hypothetical protein)
- atr1 (ATR subfamily protein kinase)
- blm (ATP-dependent DNA helicase RecQ family protein)

Genes annotated directly: located in, ISS; IEA (8):
- ints7 (armadillo-like helical domain-containing protein)
- rad50 (DNA recombination/repair protein)
- ints6 (initiation factor eIF-4 gamma middle domain-containing protein)
- nap1 (hypothetical protein)
- ddx27 (DEAD/DEAH box helicase)
- DDB_G0280285 (hypothetical protein)
- ddx18 (DEAD/DEAH box helicase)
- DDB_G0288549 (DUF602 family protein)

Further genes annotated to more specific terms (206):
DDB_G0274195, DDB_G0277341, top3, DDB_G0287727, DDB_G0282711, taf12, mybP, DDB_G0271400, DDB_G0273139, DDB_G0293512, rad6, DDB_G0280119, DDB_G0281419, DDB_G0269000, DDB_G0279531, taf6, DDB_G0290301, mcm3, DDB_G0282425, DDB_G0276977, DDB_G0277369, arpF, DDB_G0279373, DDB_G0274581, DDB_G0284171,
DDB_G0283749, DDB_G0275737, DDB_G0288725, tra1, DDB_G0287951, rvb2, DDB_G0292960, DDB_G0287069, rad9, rblA, DDB_G0285275, DDB_G0273727, DDB_G0283973, msh4, nudE, DDB_G0293800, DDB_G0286375, orcB, DDB_G0275027, DDB_G0284731, mnd1, DDB_G0272740, isw, rfa1, DDB_G0288819,
DDB_G0285389, DDB_G0282385, DDB_G0277941, orcD, DDB_G0272054, DDB_G0293918, DDB_G0288209, DDB_G0287975, plk, orcF, rfc5, bub3, DG1080, ndc80, DDB_G0279553, DDB_G0293300, DDB_G0294609, DDB_G0270150, tacc1, gcn5, hcpB, aurK, DDB_G0284289, bub1, DDB_G0279231,
H2Av1, DDB_G0289421, DDB_G0283189, rbbB, DDB_G0273415, DDB_G0276805, mps1, orcC, med26, DDB_G0295735, DDB_G0279695, mad1, polA3, DDB_G0284961, DDB_G0267638, DDB_G0286805, DDB_G0278587, arpG, DDB_G0268216, DDB_G0283075, kif4, DDB_G0278701, xrcc2, DDB_G0270170, gins1,
rad17, DDB_G0288913, rad1, sir2D, DDB_G0287815, DDB_G0289341, mtaA, DDB_G0292000, DDB_G0270388, DDB_G0287103, DDB_G0271292, polA1, dotA, DDB_G0283495, H2Bv1, DDB_G0284871, polA2, DDB_G0275929, DDB_G0288087, DDB_G0286539, DDB_G0289573, DDB_G0280705, DDB_G0271052, DDB_G0290433, DDB_G0285357,
DDB_G0281045, DDB_G0273201, icpA, DDB_G0269498, DDB_G0269406, prpf4B, rfc4, hcpA, bre1, asf1, snf12-2, H2Av2, DDB_G0275129, rvb1, hcpC, hop2, arpD, orcE, DDB_G0268224, DDB_G0279501, H3v2, DDB_G0278431, DDB_G0279597, DDB_G0274965, DDB_G0273611,
DDB_G0273549, wdr5, DDB_G0284641, orcA, hus1, rfc1, eb1, DDB_G0293624, taf5, DDB_G0285287, DDB_G0293620, DDB_G0291894, gins2, snf12-1, DDB_G0274269, DDB_G0291285, taf9, gins4, eco1, DDB_G0271982, mgm101, DDB_G0289547, repE, rfc2, gins3,
DDB_G0281039, DDB_G0284507, ku70, polD1, H3v1, DDB_G0268158, DDB_G0293866, DDB_G0284147, DDB_G0267556, ybl1, DDB_G0271948, DDB_G0280603, DDB_G0288367, hira, spc25, polD2, DDB_G0274743, DDB_G0275875, DDB_G0293012, DDB_G0285205, DDB_G0291798, DDB_G0275159, DDB_G0282689, arpE, DDB_G0287899,
DDB_G0278269, ku80, DDB_G0287675, DDB_G0267904, ino80, DDB_G0280777

Identifier: GO:0005694
Parent terms: is a intracellular membraneless organelle
Child terms with annotated genes: nuclear chromosome (64); mitochondrial chromosome (1); chromatin (129); condensed chromosome (56); condensin complex (10); origin recognition complex (6); replication fork (23); cohesin complex (4); Rad17 RFC-like complex (1); Ctf18 RFC-like complex (2); Elg1 RFC-like complex (4); RecQ family helicase-topoisomerase III complex (1); site of DNA damage (12); chromosomal region (53)
